# aminoacyl-trna editing activity

Organism: Homo sapiens
Source: Harmonizome dataset GO Molecular Function Annotations 2015
Set type: molecular function

The hydrolysis of an incorrectly aminoacylated tRNA. (Gene Ontology, GO_0002161)

Genes (9):
- AARS1 (alanyl-tRNA synthetase 1)
- DTD1 (D-aminoacyl-tRNA deacylase 1)
- DTD2 (D-aminoacyl-tRNA deacylase 2)
- IARS1 (isoleucyl-tRNA synthetase 1)
- IARS2 (isoleucyl-tRNA synthetase 2, mitochondrial)
- LARS1 (leucyl-tRNA synthetase 1)
- LARS2 (leucyl-tRNA synthetase 2, mitochondrial)
- VARS1 (valyl-tRNA synthetase 1)
- VARS2 (valyl-tRNA synthetase 2, mitochondrial)

Link: http://amigo.geneontology.org/amigo/term/GO:0002161
